MILTIRONE
Homo sapiens, Probes & Drugs

Targets (9):
- GDI1 (GDP dissociation inhibitor 1): biochemical pActivity 4.52
- GABRA2 (gamma-aminobutyric acid type A receptor subunit alpha2): biochemical pActivity 6.52
- REP: biochemical pActivity 4.68
- GABRA3 (gamma-aminobutyric acid type A receptor subunit alpha3): biochemical pActivity 6.52
- GABRB1 (gamma-aminobutyric acid type A receptor subunit beta1): biochemical pActivity 6.52
- GABRG2 (gamma-aminobutyric acid type A receptor subunit gamma2): biochemical pActivity 6.52
- CES2 (carboxylesterase 2): biochemical pActivity 7.24
- GABRA4 (gamma-aminobutyric acid type A receptor subunit alpha4): biochemical pActivity 6.52
- GABRA1 (gamma-aminobutyric acid type A receptor subunit alpha1): biochemical pActivity 6.52
